# WAY-338098

Organism: Homo sapiens
Source: Probes & Drugs

Targets (4):
- HSD17B10 (hydroxysteroid 17-beta dehydrogenase 10): biochemical pActivity 4.6
- HPGD (15-hydroxyprostaglandin dehydrogenase): biochemical pActivity 4.5
- CYP2C19 (cytochrome P450 family 2 subfamily C member 19): biochemical pActivity 4.6
- KDM4E (lysine demethylase 4E): biochemical pActivity 4.6
